Gene set: anchored component of postsynaptic density membrane
Species: Homo sapiens
Database: Harmonizome dataset SynGO Synaptic Gene Annotations
Set type: biological term
Association: gene-biological terms associations from curated gene annotations
Measurement: association by literature curation

Genes (11):
- ABHD17A (abhydrolase domain containing 17A, depalmitoylase)
- ABHD17B (abhydrolase domain containing 17B, depalmitoylase)
- DLG2 (discs large MAGUK scaffold protein 2)
- DLG4 (discs large MAGUK scaffold protein 4)
- FOXM1 (forkhead box M1)
- IGSF21 (immunoglobin superfamily member 21)
- LZTS1 (leucine zipper tumor suppressor 1)
- MDGA1 (MAM domain containing glycosylphosphatidylinositol anchor 1)
- MDGA2 (MAM domain containing glycosylphosphatidylinositol anchor 2)
- NTM (neurotrimin)
- RGS7BP (regulator of G protein signaling 7 binding protein)
